Facial-lingual fasciculations
Homo sapiens, Human Phenotype Ontology gene annotations

Fasciculations affecting the tongue muscle and the musculature of the face.

Identifier: HP:0007089
Parent terms: is a Fasciculations; is a Muscle fibrillation

Genes with this phenotype in their diseases (4):
- ATXN3 (ataxin 3): Machado-Joseph disease type 1 (ORPHA:276238, frequent); Machado-Joseph disease (OMIM:109150); Machado-Joseph disease type 3 (ORPHA:276244, frequent); 1 more
- DENND5A (DENN domain containing 5A): developmental and epileptic encephalopathy, 49 (OMIM:617281, 1/3)
- GTPBP2 (GTP binding protein 2): Jaberi-Elahi syndrome (OMIM:617988, 1/1)
- SCO2 (synthesis of cytochrome C oxidase 2): cardioencephalomyopathy, fatal infantile, due to cytochrome c oxidase deficiency 1 (OMIM:604377, 1/2)
